Organism: Homo sapiens
Source: Harmonizome dataset GeneRIF Biological Term Annotations
Set type: biological term
Association: gene-biological term associations from literature-supported statements describing functions of genes
Measurement: association by literature curation

Genes (67):
HP HTRA1 GBE1 PAX2 MGAT5B ROR2 ARHGAP5 PAK1 CXCL12 GZF1 DIXDC1 CEBPA MMP14 JAG1 CD44 PLPP3 NOS1 FGF10 NTN1 SKIL MYC FZD5 BMP4 RAB4A REM2
CLASP2 CDH1 PTEN SLC3A2 LOC647859 THBS1 BCHE SIRT1 NEDD4 EPHB2 CELSR1 MYH9 NFATC4 DACH1 GCM1 VANGL2 MIR30A UGP2 SPRY2 EPHB4 TFAP2A MGAT5 DLL4 TGFB1 CLIP1
NOTCH1 FLT1 DLL1 VAV2 HIF1A ROR1 GRB2 BCL11A GYS1 PDPN ST14 HNF1A HUWE1 DBN1 CTNNB1 INS TFAP2C

Set: branching
